GO term: enzyme-directed rRNA pseudouridine synthesis
Species: Sus scrofa
Database: Gene Ontology annotations
Description: The intramolecular conversion of uridine to pseudouridine during ribosome biogenesis where the enzyme specifies the site that becomes pseudouridylated without using a guide RNA.
Identifier: GO:0000455
Parent terms: is a rRNA pseudouridine synthesis
Aspect: biological process
Evidence codes: IBA biological aspect of ancestor; IEA electronic annotation

Genes annotated directly (2):
- TSR3 (TSR3 ribosome maturation factor): involved in, IBA; IEA
- DKC1 (dyskerin pseudouridine synthase 1): involved in, IEA

Genes annotated directly: involved in, IBA (4):
- RPUSD1 (RNA pseudouridine synthase domain containing 1)
- RPUSD2 (RNA pseudouridine synthase domain containing 2)
- RPUSD3 (RNA pseudouridine synthase D3)
- RPUSD4 (RNA pseudouridine synthase D4)
